Organism: Homo sapiens
Source: Harmonizome dataset GeneRIF Biological Term Annotations
Set type: biological term
Association: gene-biological term associations from literature-supported statements describing functions of genes
Measurement: association by literature curation

Genes (1191):
CRP, GSTP1, CDC25C, TCF7L2, SOD1, OSM, AGPS, DBN1, ERBB2, KIF11, MIR199A2, KAT5, RPS6KA3, HP, GP1BA, TERF1, DDRGK1, BPIFB1, TRAPPC4, GSTT1, TOP2A, ADM, ACTB, RASSF3, FMR1,
PTH1R, PRSS8, ADD1, ADAM17, RB1, TLR7, ANAPC2, NETO2, TNC, TACR1, CHL1, RLIM, STX5, CRHR1, VASP, CTSD, ADRM1, ATXN8OS, TNFSF11, ACE, TP53, IGF1, RACK1, KLF5, CYP2E1,
TRMU, YWHAQ, PTTG1, SMAD7, BRCA1, AVP, COPS5, PITX1, RASD1, RNF7, URI1, ELAVL1, NGFR, NFE2L1, EDN1, CASR, LIMK2, DNM1L, GPX7, GATA1, HNF1A, VTN, PLK2, SEMA3A, EFEMP1,
RHEB, BRCA2, ADH1B, STOM, BTG2, SIRT6, CRABP1, GRN, DGAT1, HERPUD1, FXYD2, PTGER4, CDK7, CILK1, KSR1, TRAF2, ICAM1, HIF1A, NFATC1, PPP1R18, FOXP2, FGFR1, MIR16-1, MT1G, IL27,
WEE1, BDNF, COMMD5, TAC1, F2, IL18, TNFSF12, ROCK1, LUM, GJD2, TRIM16, TGM2, GRM3, NR1D1, NEDD9, KCNQ1, MTOR, CD63, RIGI, GHSR, HAVCR2, FBXO7, PIN1, KCND2, CXCR3,
CHI3L1, CYBA, LAMTOR5, ESR2, PLCE1, CD274, MARCO, VTRNA2-1, ENPP1, BCL2, PPARGC1A, CEP192, ESRRA, RPS6, ADAMTS12, TAF7, GCKR, FAS, MAP3K14, POU5F1, NGF, MS4A8, HBEGF, CTCF, NEK2,
NRAS, CHFR, CNR2, NFE2L2, OXT, ITGB2, NPSR1, PDCD6, CASP3, FMOD, NTRK2, TNF, LGALS1, HTRA3, MAVS, TIAM1, SUB1, MIR196A2, TNK2, NLRC4, CISD1, FGF1, WDR1, ARRB1, SLC2A1,
IGFBP1, RPL10, NR2C2, TCF3, MT3, SENP2, DCD, LPA, THRB, KCNA3, DNMT1, PSEN1, HSD17B10, GHR, ITGB3, COL2A1, INF2, LTBP2, MIR122, PATL1, TGFB1, IGFBP3, TCEAL7, CPB2, MIR222,
MDM2, FLCN, PRKD1, OTUB1, HMOX1, TRAF6, NR1H4, CAV2, PRKN, PELP1, MIR221, PARG, BHLHE41, PRKAB1, IFI16, MYB, DAOA-AS1, FKBP5, PLXNB1, ADAMTSL5, SPI1, LOC100506431, SPTAN1, C3, MGAT5B,
FMNL2, IFT25, SOD2, TFPI, LTBP1, CRH, S100A4, APEX1, IL7, TTR, MAPK9, FGA, ACTN3, NANOG, IL2, FSTL1, MIR128-2, EGR1, SLC6A4, IRS1, PAG1, PLA2G4C, ICOS, EGLN1, HBG1,
RPE, SFTPA1, EPHB6, ADORA3, CDK2AP1, APOC3, CDK1, NAMPT, MBL2, OCLN, IRF4, SREBF1, FTO, CAMKK2, RNF11, DVL2, HGF, SCNN1A, SNCG, CASP8, NR3C1, PEA15, PLAUR, SDC1, IL4,
PLD1, SORT1, NPNT, GADD45B, MTF1, ATXN1, IL1RN, CD4, PSMD10, GSK3B, HSPA5, PTPRB, FOXO1, PTBP1, CSNK2B, VLDLR, ATXN2, CCL11, IREB2, CRYAB, TNFRSF10B, STAT2, MST1, SLC12A5, SLC10A1,
PAK1, XIAP, NCOA4, DAPK1, NONO, IL15, FLNB, SELENOP, ZFP36, IL17A, NFKB1, DICER1, DUSP10, MAPK3, IGFBP5, PEBP4, FAAH, EP300, GRK2, THBD, AKT1, AFAP1L2, FURIN, CXCL12, PCP4,
HMGB1, RHOC, ACBD3, IGF2R, MCRS1, CRABP2, CNR1, NCOA2, EWSR1, EGFR, PTX3, ADORA2B, S1PR3, SLC15A1, RPS6KA6, S100A2, MIR187, FGF8, CCNA1, SLC22A4, MGAT5, PLA2G6, APPL1, GLI2, WWOX,
NPFF, BECN1, RAD52, ACAT1, ITGA6, STMN2, UBE2L3, HDAC7, DHX9, TSC1, SH2B3, CXCL10, NLK, C1QBP, DEAF1, SPP1, MIR216B, PHB1, RAB27A, SLC6A3, HRK, RIOX1, PLXNA2, FLT1, SFPQ,
SUPV3L1, ACE2, AGRN, AKR1C2, DAO, GRB14, EDRF1, PPP1R1B, TRAT1, EPX, HLA-B, ANGPTL4, APC, MTNR1A, NR4A2, BTLA, ASB2, IL20, CCNC, PLAU, CHEK1, WNT5A, CD82, CCND3, TNNI3,
MIR34B, AHSA1, PI3, PTGDR2, PYGM, TRPV4, MAPT, IL9R, CHRNA4, RFX6, NPR1, USP10, FGFR4, B3GNT5, TOP1MT, FRZB, HSD11B1, DMD, HDGF, APP, IL37, FASLG, RETN, TRPV1, SLC12A3,
PRKAA1, CAPN1, HAMP, CCR2, ATP5F1A, MN1, TEK, FGD5, TOP1, SNRPE, SELE, COMT, MAPK14, TACR2, NEWENTRY, MMP13, CDK4, MMRN1, KEAP1, GALNT7, ITGB4, MIR137, CPT1A, PON1, PDE5A,
TERT, MIR29C, TOR1A, CASP2, ADD3, DNM2, SIRT1, NRP1, HOXA7, MINDY3, MEPCE, MIR93, SHBG, PROZ, IMPDH2, MIR206, DNMT3B, INS, COL18A1, PIK3R1, ANGPT1, APOB, RAD21, SH3GLB1, CDC42,
MIR15A, BDKRB2, TLR2, PDCD6IP, GRK5, BAIAP2L1, NDC80, MIA, DZIP3, IFNL1, MIR21, TWIST1, DYRK1B, ROMO1, PTAFR, NECTIN4, MCL1, SNX3, COL1A1, PCSK5, FOXO3, B3GNT3, IL3RA, SCGB1A1, LPL,
ETS1, PIBF1, KMT2D, IFNG, CYP11B2, IRF3, MCF2, HSPD1, IKBKB, FKBP4, NDFIP2, MAGEA11, TSC2, S1PR1, RHBDD2, CLU, EZR, TGFBI, XAF1, SAA1, VEGFA, IL10, AZGP1, PIK3CA, TNFRSF10A,
TP73, IGFBP2, PDCD1, CREB1, ACKR3, ADAM15, RTN1, AURKA, TNNC1, PDLIM7, NPM1, HNF4A, PTEN, NR1I2, PYCARD, BRAF, STAT6, MLH1, TFAP2E, PTH, S1PR2, KCND3, CAPG, CYP2C9, CCL5,
DAXX, FOS, MMP10, OLR1, PCIF1, VWF, HTRA1, MIR199A1, TFAP2A, CASP8AP2, TRAP1, CYP19A1, TRPM7, PML, MTPN, EPHB4, POLR2A, XRCC1, SPARC, OCRL, CCN3, RPTOR, ZBTB33, YWHAE, PPIA,
LMO2, LPO, IGF2, BCL2L2, MPO, MTTP, GRB2, UCP2, TXNRD1, BIRC2, TP53INP1, XBP1, ZC3H14, RASSF2, MIR449A, IL7R, DNAJA3, CCL3, RBBP8, CDH1, TMTC3, SELL, ATP2A2, SH3GL2, LOX,
LEF1, PHB2, HBG2, KCNIP2, CEBPB, RELA, MTNR1B, BEX2, DNMT3A, PLN, AGTR1, GPX3, UPP1, RAB40C, RGS4, AKR1B10, SUMO1, FOXP3, MX1, SGK1, GABRA2, CHRFAM7A, CHRNA7, ARHGAP32, LCN2,
IL12A, CDK9, NTRK1, LDHA, IGF2BP1, MIR17, RRAD, RIPK1, CDKN2A, SLC11A2, TRPV5, NME1, CENPF, XYLT2, RAP1GDS1, HAS1, MIR520B, PTPN6, CTBP2, F11R, GATA2, TK1, SIRT3, NR1I3, YAP1,
DDB2, HPX, ABCB1, STMN1, UGCG, SEMA6A, CCL2, BMPER, BAX, EPAS1, EIF4EBP1, SLC9A4, MDC1, SDHAF2, HSD11B2, DAPK3, CCNB1, PMAIP1, PTK2, RFX5, GRM5, FUS, MAP3K7, NHERF1, STK38,
POSTN, TNFRSF6B, HLA-G, GHRL, UXT, PIK3C3, MBD2, HOXD10, LRP5, MIF, S100A6, ADORA2A, CD36, IL4R, LEPR, LAPTM4B, BLK, CETP, STX1A, FOXA2, CLEC2D, STAT3, IAPP, PARP1, PRKD3,
CDKN1A, UBE2E1, RAPGEF1, ATXN3, CCL8, ADRB2, AJUBA, RIC8B, IL6, ERBB4, GLI1, NUP98, PTN, NOX1, PECAM1, NBN, TTN, PRKCH, POMC, KDM1B, GP1BB, CUX1, TXN, PDGFRL, PRNP,
NOTCH4, RREB1, CLC, DPP10, ADORA1, ST13, ADAMTS13, CHDH, SNF8, PTPN11, TNFSF10, HRAS, DUSP16, U2AF2, GRIN3B, HOXB13, ACAN, CTNNB1, BNIP1, KRT18, GADD45A, SMAD3, NUP107, ANXA5, IGF1R,
SH3KBP1, FLNA, ANK3, HDAC9, TLR5, CALB2, CHRNA5, HDAC6, DRD4, TIGIT, TP63, ARL2, PTGFR, APAF1, PDGFRB, PXN, HCRTR1, DNAJC3, SLMAP, PIM1, CAMK2B, SCNN1G, SLC9A9, ATF2, GABRA6,
KCNE2, PDGFA, MYO1C, QKI, SMAD2, OPRM1, LEP, SATB2, CFLAR, PIM3, HSP90B1, VHL, CDH13, ELN, POMGNT1, CXCL8, RORC, P2RX7, PTPN3, NSD1, TLR4, SULF2, CDKN2B-AS1, KLRB1, HIPK2,
RAC1, TRPM3, SPINK6, IQGAP3, LYVE1, ZNF675, PHLPP1, PANO1, VWC2L, GSPT1, CXCL16, COL1A2, BIRC5, SPATA13, SOCS1, SCD, MIR146B, PLA2G2A, CREG1, RAF1, MET, PPARA, OPRD1, NDRG4, SCN9A,
IL1A, CCN1, IL6R, KRT8, CD81, ATM, MMP9, FOXC1, CDK5RAP3, SERPINA10, JUN, DTNBP1, TYRP1, LGALS9, NCOA3, CXADR, CLCN2, TGFBR2, RAB11FIP3, F3, TMEM106B, RBM5, CCND1, ATP1A1, CCR5,
ACTN1, GNAS, MFAP2, SENP1, SNCA, C4A, SKP2, DEK, LRP1, MIR10B, SPRED3, ALOX12, EIF2AK2, GPER1, MUC5AC, SMARCE1, CD28, C1GALT1, ERN1, ZFHX3, LGR4, CREBZF, TGFA, ABCC9, DRD5,
ADIPOQ, SMAD4, SLC31A1, RASSF1, MYO6, CCKBR, STAT1, HSP90AA1, IRAK1, CACNB1, ATP5F1B, PRKCZ, CD84, DELEC1, NFX1, SIAH2, KCNE1, ITGAV, SPRY4, MCOLN1, CTSZ, CTNNA3, PTGS2, LGALS3BP, SLC26A3,
DDX5, SRY, EDNRB, HOXA9, CD276, CTNND1, MIR378A, RBM39, KDR, ATOX1, SULT2B1, GAS5, TAL1, CAV1, GLP2R, SLC2A4RG, BRD4, B4GALT1, SET, SPRY2, MTDH, PDE2A, KRAS, AGT, E2F1,
FGFR3, TIMP1, HMGB2, MYBL2, C1QA, CCL3L1, PBXIP1, MMP3, PTP4A1, CD38, NQO1, FGF9, EPCAM, KLF4, NME2, CD2AP, KDM1A, HTR6, LDLR, ILK, RBP4, ITPR2, TREM1, BGN, MIR27A,
NOTCH1, FFAR4, HCFC1, ABCA1, DNAJB4, CRK, SOCS3, SULF1, XPO1, ATP13A2, PGR, KLF2, HSPB8, GDF5, MMP2, ZYX, GRIN2B, TIMP3, KIF4A, PDGFB, IL1B, SLC17A3, FOLR1, NRG3, PCNA,
MBP, PDIA3, SLCO1A2, CREBBP, IDE, CPEB1, NCOR2, BCL11A, EGLN2, BANP, NRG1, GSTA1, RLN1, TBCK, ANGPT2, AFAP1L1, IL26, TACC3, RAB5B, FOXP1, NFYA, ESR1, ABL1, MSN, SRC,
MIR128-1, MUC1, SLC7A11, ATP5PF, CFL1, DLC1, KMT2E, CCL19, MIR146A, ZNF350, DUT, NR0B2, RND1, BMP2, MIR155, GBA1, PPM1D, ITGB1, MMP14, CABP1, LRRK2, OGT, MIR130A, HAS2-AS1, PF4,
ADAMTS9, SOD3, MYC, STRN, RGS14, NEDD8, S100A7, INPP5D, BCL2L1, PXK, SRPX2, ITGAM, GH1, DEPTOR, LRP6, ARNT, NRIP1, PPARG, PDPK1, NIPBL, PDCD4, MTHFR, CNOT8, TXNIP, WWTR1,
MAP3K12, AKT2, KCNN3, SERPINE2, CHUK, FN1, BAK1, PTHLH, DUOXA1, GSTM1, ARRB2, AIMP1, CCN2, PTPRC, RAB11FIP2, PTPN23, H2AX, CXCR4, ERP29, SELP, HCFC1R1, MIR145, WFS1, TIRAP, KDELR1,
DAOA, NHLRC1, SP1, LIPC, ITPKB, STAU1, RAP1A, STC1, RHOA, ETFB, PROC, LIG1, BUB1B, TPH1, CASP5, GAPDH, SLC22A3, H3-4, LGALS3, TRAF3IP3, BSG, NOS1, FSCN1, MICA, USP17L9P,
SMARCA4, SPEN, HSPB1, CSNK2A1, FOXH1, SIAH1, CDKN1C, MIR499A, TLR9, IKZF1, S100B, IL2RA, GNMT, F7, TLR3, AGER, SNCAIP, KLF15, MALAT1, MAML1, NOS3, MAP2K2, CTLA4, PALLD, SCN5A,
CDC20, TPD52, MAP2K1, MMP7, GMCL1, CD44, GTF2H2, ADAM12, FGB, CDH5, AHR, EDNRA, ZIC1, DISC1, MMP1, MSR1, KAT2B, CBL, STUB1, PAK2, MAPK1, ILKAP, ADAM23, APBB1, HLA-A,
HEPACAM, APOE, DDX17, NR4A1, RFX1, PKM, STK11, SP7, KCNA5, MAPK8, SOST, FGF2, MUC16, ASIC3, ERBB3, ITGB5, EDIL3, DPP4, CFH, BAG3, ALDH2, FAP, ADCY3, NOS2, RETNLB,
LTF, ACTA1, SKI, SMARCB1, IRF7, KCNN4, MAPK11, CDH2, SSBP1, DYNLRB1, F5, ZNF512B, FKBP1A, G6PC2, AR, GJA1

Gene list: modulating
